Organism: Homo sapiens
Source: miEAA, GO Annotations indirect mature

microRNAs (23):
- hsa-let-7a-5p
- hsa-miR-3936
- hsa-miR-18a-3p
- hsa-miR-4738-5p
- hsa-miR-6842-3p
- hsa-miR-30b-5p
- hsa-miR-421
- hsa-miR-4760-3p
- hsa-miR-4666b
- hsa-miR-484
- hsa-miR-604
- hsa-miR-136-5p
- hsa-miR-647
- hsa-miR-664a-3p
- hsa-miR-183-5p
- hsa-miR-369-3p
- hsa-miR-210-3p
- hsa-miR-21-5p
- hsa-miR-744-5p
- hsa-miR-1180-3p
- hsa-let-7c-3p
- hsa-miR-6762-3p
- hsa-let-7b-5p

microRNA set: ear morphogenesis (GO:0042471)
